Aripiprazole BOSS
Homo sapiens, Enrichr library DSigDB

Set type: genes related to a drug: targets, kinase assay hits, perturbation signatures and literature links
Resource: http://tanlab.ucdenver.edu/DSigDB/DSigDBv1.0/

Genes (30):
- APAF1 (apoptotic peptidase activating factor 1)
- ARSD (arylsulfatase D)
- BDNF-AS (BDNF antisense RNA)
- BORA (BORA aurora kinase A activator)
- CDT1 (chromatin licensing and DNA replication factor 1)
- CYP2C8 (cytochrome P450 family 2 subfamily C member 8)
- DDR2 (discoidin domain receptor tyrosine kinase 2)
- DRD1 (dopamine receptor D1)
- DRD2 (dopamine receptor D2)
- DRD3 (dopamine receptor D3)
- GNA15 (G protein subunit alpha 15)
- HTR1A (5-hydroxytryptamine receptor 1A)
- HTR1B (5-hydroxytryptamine receptor 1B)
- HTR1D (5-hydroxytryptamine receptor 1D)
- HTR2A (5-hydroxytryptamine receptor 2A)
- HTR2C (5-hydroxytryptamine receptor 2C)
- HTR4 (5-hydroxytryptamine receptor 4)
- INS (insulin)
- MAP3K3 (mitogen-activated protein kinase kinase kinase 3)
- MAP4K2 (mitogen-activated protein kinase kinase kinase kinase 2)
- MDM2 (MDM2 proto-oncogene)
- MDM4 (MDM4 regulator of p53)
- NNT (nicotinamide nucleotide transhydrogenase)
- PLA2G7 (phospholipase A2 group VII)
- PRL (prolactin)
- RGS4 (regulator of G protein signaling 4)
- TAAR1 (trace amine associated receptor 1)
- TACR2 (tachykinin receptor 2)
- TDP1 (tyrosyl-DNA phosphodiesterase 1)
- TNFRSF13C (TNF receptor superfamily member 13C)
